Organism: Homo sapiens
Source: MSigDB 2026.2.Hs, Human Phenotype Ontology

Members (26):
- CACNB4 (calcium voltage-gated channel auxiliary subunit beta 4)
- CHD2 (chromodomain helicase DNA binding protein 2)
- CILK1 (ciliogenesis associated kinase 1)
- CLCN2 (chloride voltage-gated channel 2)
- CPA6 (carboxypeptidase A6)
- CPLX1 (complexin 1)
- EFHC1 (EF-hand domain containing 1)
- GABRA1 (gamma-aminobutyric acid type A receptor subunit alpha1)
- GABRD (gamma-aminobutyric acid type A receptor subunit delta)
- GABRG2 (gamma-aminobutyric acid type A receptor subunit gamma2)
- JRK (Jrk helix-turn-helix protein)
- KCNQ3 (potassium voltage-gated channel subfamily Q member 3)
- KCTD7 (potassium channel tetramerization domain containing 7)
- MED16 (mediator complex subunit 16)
- PCDH19 (protocadherin 19)
- SCN1A (sodium voltage-gated channel alpha subunit 1)
- SCN1B (sodium voltage-gated channel beta subunit 1)
- SCN2A (sodium voltage-gated channel alpha subunit 2)
- SCN8A (sodium voltage-gated channel alpha subunit 8)
- SCN9A (sodium voltage-gated channel alpha subunit 9)
- SLC9A6 (solute carrier family 9 member A6)
- SYNGAP1 (synaptic Ras GTPase activating protein 1)
- TBC1D24 (TBC1 domain family member 24)
- TUBA1A (tubulin alpha 1a)
- TUBB2B (tubulin beta 2B class IIb)
- TUBB3 (tubulin beta 3 class III)

Gene list: HP_REFLEX_SEIZURE
Reflex seizure. Seizures precipitated by exogenous stimuli. [https://orcid.org/0000-0002-1735-8178, PMID:11422340]
Exact source: HP:0020207
